# regulation of synaptic assembly at neuromuscular junction

Organism: Macaca mulatta
Source: Gene Ontology annotations
Aspect: biological process
Evidence codes: IBA biological aspect of ancestor

Any process that modulates the frequency, rate or extent of synaptic assembly at neuromuscular junctions.

Genes annotated directly: involved in, IBA (4):
PDZD11, MYCBP2, LIN7A, LIN7B

Identifier: GO:0008582
Parent terms: is a regulation of developmental growth; is a regulation of synapse assembly; is a regulation of neuromuscular junction development
Regulates: regulates synaptic assembly at neuromuscular junction
